# riboflavin

Organism: Homo sapiens
Source: DSigDB
Evidence: text mining of abstracts

Genes named with it (32):
- NDUFA5 (NADH:ubiquinone oxidoreductase subunit A5): PMID 22607129, 21567817, 23913422, 21139223, 21142158, 20362274
- SOD1 (superoxide dismutase 1): PMID 22824638, 23620735, 22789105, 24334192, 23229721, 22391698
- ATP8A2 (ATPase phospholipid transporting 8A2): PMID 23584589, 22892871, 20060505, 23203077, 23913422, 21866869
- PDC (phosducin): PMID 23353587, 23178389, 22324484, 23517384, 25012073, 22985396
- ETFB (electron transfer flavoprotein subunit beta): PMID 21046290, 23628458, 23727839, 21321959, 19592060, 19758981
- MTG1 (mitochondrial ribosome associated GTPase 1): PMID 24764086, 23203051, 23457054, 21404408, 24531272, 21296160
- RNASE1 (ribonuclease A family member 1, pancreatic): PMID 24184731, 23063183, 20943182, 23553441, 21573938, 24361297
- TNFAIP1 (TNF alpha induced protein 1): PMID 22296250, 20716710, 20881079, 21346712, 22585913, 20191252
- FOXC2 (forkhead box C2): PMID 20633922, 23663086, 23415257, 23116402, 20858216, 22892871
- XDH (xanthine dehydrogenase): PMID 20965226, 20658663, 21787689, 20219653, 22974481
- MMEL1 (membrane metalloendopeptidase like 1): PMID 20723329, 21827504, 23637649, 23216254, 20671879, 23521225
- TAS2R62P (taste 2 receptor member 62, pseudogene): PMID 23222680, 20633922, 23663086, 23415257, 23116402, 20858216
- MPO (myeloperoxidase): PMID 21269732, 21846104, 24560968, 20164740, 23743429, 21239039
- REXO1L1P (REXO1 like 1, pseudogene): PMID 22335440, 21338251, 22081620, 21525198, 21128861, 20692194
- MTHFR (methylenetetrahydrofolate reductase): PMID 22277556, 19952781, 23222680, 23608654, 22237773, 20056620
- HBB (hemoglobin subunit beta): PMID 24533156, 21525198, 20692194, 23737940, 20496696, 20702745
- IL6 (interleukin 6): PMID 20200432, 23214260, 23123448, 24746438, 25103574, 21804135
- GHR (growth hormone receptor): PMID 21567817, 25084994, 22722101, 24256032, 24487531
- F8 (coagulation factor VIII): PMID 22397292, 21425619, 21425619, 22342281, 20667071, 24175102
- SLC52A3 (solute carrier family 52 member 3): PMID 21512156, 23275236, 22791947, 22791947, 22098162, 23688382
- SLC7A1 (solute carrier family 7 member 1): PMID 23053489, 24257538, 24103862, 18979218, 23214260, 19994860
- SLC52A2 (solute carrier family 52 member 2): PMID 23483992, 20463145, 20463145, 23506902, 23506902, 23506902
- TNF (tumor necrosis factor): PMID 20200432, 20200432, 23214260, 23123448, 21804135, 24353835
- CBX8 (chromobox 8): PMID 22571261, 21605902, 24901309, 24879315, 22858865
- LDHA (lactate dehydrogenase A): PMID 21907580, 22556358, 23415257, 24884571, 20671879, 21507065
- CSN2 (casein beta): PMID 22032357, 23648855, 20377218, 22116518, 22116518, 19994860
- RFK (riboflavin kinase): PMID 20471397, 22892871, 21924249, 23203077, 23836860, 21866869
- MTR (5-methyltetrahydrofolate-homocysteine methyltransferase): PMID 19826846, 23500531, 20960050, 24377513, 23372658
- DECR1 (2,4-dienoyl-CoA reductase 1): PMID 23620735, 19882734, 21720919, 20580123, 24272050, 21195205
- TYR (tyrosinase): PMID 22328260, 23513451, 23743429, 21239039, 24561240
- TRAPPC9 (trafficking protein particle complex subunit 9): PMID 23855378, 19921518, 24790859, 21563680, 23625326, 23342114
- SLC52A1 (solute carrier family 52 member 1): PMID 23804199, 22740598, 23506902, 24139842, 23107375
